DICYCLOMINE HYDROCHLORIDE
Homo sapiens, Harmonizome dataset DGIdb Drug Targets 2026

Link: https://dgidb.org/results?searchType=drug&searchTerms=DICYCLOMINE HYDROCHLORIDE
Set type: drug
Association: protein-drug associations by data aggregation and curation
Measurement: association by data aggregation

Genes (9):
- CHRM1 (cholinergic receptor muscarinic 1)
- CHRM3 (cholinergic receptor muscarinic 3)
- CHRM4 (cholinergic receptor muscarinic 4)
- CHRM2 (cholinergic receptor muscarinic 2)
- DRD1 (dopamine receptor D1)
- CYP3A4 (cytochrome P450 family 3 subfamily A member 4)
- CYP1A2 (cytochrome P450 family 1 subfamily A member 2)
- CYP2D6 (cytochrome P450 family 2 subfamily D member 6 (gene/pseudogene))
- EHMT2 (euchromatic histone lysine methyltransferase 2)
